microRNA set: UGCUACU
Species: Mus musculus
Database: miEAA, miRBase Seed family mature

microRNAs (1):
mmu-miR-7055-3p
